Atherogenic Dyslipidaemia
Homo sapiens, Harmonizome dataset DisGeNET Gene-Disease Associations

Link: https://www.disgenet.org/browser/0/1/0/C4524040
Set type: disease
Association: gene-disease associations curated from genetic association studies
Measurement: genetic association by data aggregation from genome-wide association and other genetic association studies

Genes (35):
ABCA1 APOA1 APOA5 APOC3 APOE CD34 CETP CNBP DPP4 ENG ENHO FABP5 GALNT2 GOT2 IL17D IL27 LALBA LCAT LPL LRP1 MYDGF NUCB2 PCSK9 PPARA PPARG
PTPN1 REN RETN RXRG SERPINE1 SULF2 TCF7L2 USF1 VCAM1 XPR1
